# ZNF577 (zinc finger protein 577)

Organism: Homo sapiens
Source: ChEA3 tissue library, osteoblast
Content: genes co-expressed with the factor in samples of this tissue

Co-expressed genes (300):
SPIN3, ZNF10, RP4-800G7.2, PJVK, ACAD11, OGT, RNPC3, PTPRM, SUPT7L, CSAD, RP11-949J7.8, FYRD1, AF011889.5, ZNF224, POGZ, ZNF251, INTS3, PPIEL, DMTF1, CRYGS, DCAF8, ZNF83, ZNF404, ADCY6, CCPG1,
FHIP1B, AC138969.4, CCNL2, ZNF248, ADAMTS13, RP11-49C9.2, MZF1, SH3YL1, SRSF11, TTLL3, RP11-295P9.13, RNF146, APBB3, ZNF84, PIGG, AHSA2P, RP11-419C5.2, TTC14, SAXO4, IFITM10, RBM5, ZNF337, RGL4, CRIPAK, ZNF862,
RP11-927P21.5, ABCA2, EZH1, RP13-104F24.1, CTD-2623N2.3, SLC23A3, PRMT2, RP11-295K3.1, SEC31B, PHLDB1, ITFG1, ZNF418, MAN2A2, HGSNAT, GLIS2, PREPL, SAMD9L, ZFC3H1, COLQ, GOLGA8N, NBPF12, ADAMTS10, ZNF605, CCDC191, PARP6,
ZNF302, FAM219B, RP11-1212A22.4, FBN1, ATP6AP2, ZNF334, FAM13B, TREX2, CALML6, RBM39, PAN2, CCDC39, TUBE1, IZUMO4, BTBD19, TMPRSS9, PTPN21, GOLGA6L5P, ZNF135, IQSEC1, KIAA1671, KLHDC1, NPIPA1, IFT80, HERC2P2,
CD27, TBC1D3B, ZMAT3, RNF103, ZFP90, IDS, SLC25A27, RP13-104F24.3, RALGAPB, HCN3, COL8A2, CCDC146, NRBP2, NFE2L2, AC074141.3, FNBP4, KIAA0753, ZNF767P, CELF6, PPIP5K1, GOLGA8B, FAN1, SLC35A1, MARF1, GCNA,
TTC13, LTB4R, SIPA1L1, ZNF655, ZNF846, LDLRAD2, RNF170, ASIC3, ZNF117, AMT, ZFP28, QRICH2, RABL2A, OGA, THBS3, FEM1B, RGS11, GOLGA8J, GTF2I, ABCC5, CYP2E1, RCOR3, HSF4, ARHGEF37, ADCY10P1,
ITGBL1, POLI, SLC12A1, MEGF6, STX16, RP11-795F19.5, RAPH1, SLC46A3, OVGP1, TMEM175, RP11-33O4.2, UBE2G2, RBP5, ITIH4, RTN4, GLT8D1, TRIM52, UBXN4, CEACAM19, POLN, ZFYVE21, CATSPERE, LTB4R2, USP25, ZNF528,
DRC11, NSD3, VPS36, KIAA0232, DENND6B, NPIPB4, HEG1, CH17-5A7.1, TTC17, COL11A2, RSRP1, PNISR, WSB1, CYP2D6, GABBR1, ZNF449, TMEM267, TRIM66, WDR11, TARBP1, LRRC37A3, IFFO1, INHA, NT5C2, MASP2,
NXF1, RRN3P1, CEP126, ITM2B, ZFP2, NAPEPLD, ALDH1L2, PKD1P6, DCAF5, ZNF783, KRT16, BEST4, VAMP1, MAN2C1, RTN3, NFAT5, RBM33, CDK3, MAST2, NSUN5P1, SEL1L, ARL6IP5, EP400P1, ZNF415, PLXDC2,
PCDHB14, NFE2L1, TTC21A, C2orf66, ZDHHC17, ARVCF, AC068279.3, LHX4, MYSM1, TBC1D3P5, SKI, MBD6, EIF4G3, RIMKLB, COPZ2, SLC44A2, CAMTA2, RPS4XP16, LRRC56, AGAP6, PABPC1L, RBM6, FAM8A1, MEF2A, DCAF17,
AMZ2P1, KLC1, HEATR5A, ARPC4-TTLL3, NDST2, ZKSCAN1, GLS, IFNAR1, CLCC1, ZNF662, NHLRC3, MTMR11, RHBDL1, MARCHF6, TMEM47, MATCAP1, MSL1, PKD2, LENG8, MKNK1, MMAA, AHCYL2, RABL2B, VPS13A, SERINC1,
SLC9A5, TCEA1, ARHGEF10, HERC2P9, INPP4A, TSTD2, SUN1, MFAP5, LIMA1, ZNF181, RCBTB2, CLIP1, GLI4, PHKB, CCNT2, TSSK4, PRPF39, PSAT1, BCLAF3, CACNB1, LAT, ADD3, CREBZF, RP11-793H13.10, CDC16
